GO term: thromboxane receptor activity
Species: Gallus gallus
Database: Gene Ontology annotations
Description: Combining with a thromboxane (TXA) to initiate a change in cell activity.
Identifier: GO:0004960
Synonyms: TXA receptor activity
Parent terms: is a prostanoid receptor activity
Child terms with annotated genes: thromboxane A2 receptor activity (1)
Aspect: molecular function
Evidence codes: IEA electronic annotation

Genes annotated directly (1):
- TBXA2R (thromboxane A2 receptor): enables, IEA
